Organism: Rattus norvegicus
Source: Alliance of Genome Resources disease annotations
Evidence codes: IEA electronic annotation

Associated genes (1):
- Krt13 (keratin 13): implicated via orthology, IEA based on KRT13 (Hsa)

Disease: white sponge nevus 2
A white sponge nevus that has material basis in heterozygous mutation in the KRT13 gene on chromosome 17q21.
Identifier: DOID:0081288
Synonyms: KRT13-related condition; WSN2
Parent terms: is a white sponge nevus; is a autosomal dominant disease
